Relations of Homo sapiens CENPF in MSigDB transcription factor motif sets, through Pathway Commons

CENPF has its expression controlled by HNF1A; LEF1.